Set: HP_PORTAL_VEIN_THROMBOSIS
Species: Homo sapiens
Database: MSigDB 2026.2.Hs, Human Phenotype Ontology
Description: Portal vein thrombosis. Thrombosis of the portal vein and/or its tributaries, which include the splenic vein and the superior and inferior mesenteric veins. [https://orcid.org/0000-0002-0736-9199, PMID:21960890]
Exact source: HP:0030242

Members (11):
MET, KCNN4, PSKH1, NOTCH1, PIGM, PIEZO1, SERPINC1, F8, CTNNB1, SLC4A1, JAK2
